Gene list: Decreased Circulating Interleukin-1 Beta Level MP:0008642
Species: Mus musculus
Database: Enrichr library MGI Mammalian Phenotype Level 4 2024
Set type: genes associated with a phenotype
Resource: http://www.informatics.jax.org/

Genes (21):
Casp4, Ccdc92, F3, Ifi204, Ifit2, Il1b, Il6ra, Jmjd8, Mtfmt, Nfe2l2, Nfkbib, Nlrp3, Parp1, Peli2, Prkce, Pycard, Slc15a4, Smg1, Tlr2, Tnf, Tnfrsf1a
